Organism: Homo sapiens
Source: Enrichr library Rummagene signatures
Set type: gene sets mined from supplementary tables of open-access papers
Resource: https://rummagene.com/

Labelled down (1573):
CBL, ECPAS, ATIC, DCHS2, MAGEA11, GLT8D1, SEC24D, BPNT2, CREB3L1, FAF1, BTN2A1, CDC14C, TBCCD1, PRSS3, GIPC3, MIGA1, DAPK2, KDM4F, ABCE1, ABCC1, NAT10, AGBL5, NOP2, PLCL1, RBM47,
HSD17B7, DHTKD1, ZNF644, LNP1, CEBPG, LRP12, VAT1, LMNB1, BCL2L1, TNFRSF10D, CISH, SLC35B4, CERS6, LMBR1, PIGK, YWHAZ, MAGED1, CLIP1, COPG2, REPS1, CRYBA4, LONP1, TOMM70, DSG2, ADAMTS14,
RNF130, RASSF5, CHRNA5, DOK4, CRYBB3, ARHGEF2, GCH1, NFATC3, GALNT11, SETD4, CD69, CORO1A, RNASE6, BCKDHB, SOSTDC1, ORAI3, ABCF2, WARS1, FDXR, FEM1C, ITGB5, LGALS1, STK4, PNN, IQGAP1,
TNPO1, EML2, ATP6V0E1, TKT, PIP4K2B, EIF4B, MAPK6, GPT2, IFITM2, MARVELD3, CEP55, NUCLEOLIN, USO1, PTTG1IP, SLC38A2, LHFPL2, PIERCE2, KLHL24, VWA8, BCL2L13, MACROH2A1, P2RX7, LEPR, PMPCA, RBBP5,
RNF44, DNASE2, SPAG9, CD24, HES1, TTC5, MCCC2, ATP6V1B2, LVRN, EDARADD, ADTRP, DGUOK, ITPK1, NUDT16, PRSS1, EPAS1, SEL1L, GMDS, CROT, PTCH2, AGPAT5, TEP1, AP1S2, UAP1, CCDC88A,
AKT1, PLD6, PRPF19, CEP83, GSN, HYOU1, CCDC71L, PTP4A3, MARS2, NIPSNAP3A, SLC39A11, SESN2, NUBPL, ERMP1, TWSG1, MT1X, LTV1, TTBK2, CES5A, ESYT1, XPO4, RILPL2, LY96, RBM41, NAMPT,
PYGL, KCNK5, KRT8, PLEKHF1, DHODH, U2SURP, AVL9, MLKL, TOMM40L, CA13, IARS2, PTPN22, TSR1, CPPED1, ZNF467, ACSM3, NRAP, C2CD2, SLC16A1, GART, DNMT3B, FHL3, TAF4B, SMIM13, SUPV3L1,
SLC35G5, ERO1A, RIOX1, MRPS35, MON1B, B4GALT4, PDIK1L, TRAP1, GNL3L, MANF, HOMER1, MBOAT7, DCBLD2, ATP2A2, PPM1H, H3-3A, NUTM2A, S100A11, DEUP1, DBI, TRANK1, YBX3, TC2N, AIFM1, HAUS3,
UBE2R2, APOL1, SNTA1, AP2B1, RPUSD4, ZSWIM1, ACSS2, AMD1, MYO1D, MRPL12, PDIA5, PPIP5K2, GABBR1, AHCYL1, PPP1R26, POLR3D, MAPRE2, EIF1AY, QTRT2, ULBP3, COL15A1, ADPRH, CLEC11A, REXO2, SLC1A5,
AFG1L, SLC26A2, CLSTN1, TNFAIP3, NSMAF, CAVIN1, SCAMP3, GAB4, SNX29P2, SLC2A14, RSU1, MED15, ATG2B, SSX8P, ERO1B, RETSAT, TGFBR3, KRT12, ECM1, SLC35A2, ACSM2B, LDLR, UNC13D, BCAS1, PTPN7,
CNOT1, KLHL13, ACTR6, TMEM214, SEH1L, ADAM9, DHX33, ZFHX4, ATF3, DIP2B, SFXN2, DLX1, TNFRSF10A, SSX1, DGKE, REXO4, VDAC1, MEIS1, SGPP1, NOB1, ZNF585B, SSR1, NUPR1, CERT1, FAM3C,
APEH, AK2, RCHY1, SLC2A3, BBC3, HACL2, MAGI1, LMAN1, TMEM247, LIN28B, DHX37, RALA, GHDC, SLC35G2, ALDH2, TNFAIP2, STK26, B4GAT1, CD6, DLX2, ADAMTS3, SRC, AMIGO2, DPY19L1, HIBCH,
NQO2, SH3BGR, GINS4, PRSS3P2, NAA15, SACK1A, EVL, TMED7-TICAM2, SHC1, SDF2L1, IL23R, LAPTM4B, HMGCS1, LEPROTL1, NUB1, SEC23A, BLMH, TNFRSF10B, SYNCRIP, HEY1, AREG, NRIP1, EEA1, PCK2, ATL3,
TK2, TLK2, TBX1, CARD9, MYADM, MTRR, ZNF654, MSRB1, PRR16, LPCAT4, CAMKK1, SLC9A2, ZMAT3, PDE4DIP, MANSC1, TMED2, COL6A3, ZNF275, SHQ1, ANKRD27, PLD1, LMBR1L, GTF2H4, ASAP3, CAVIN2,
CD33, CFAP97, ZNF706, RAB3GAP1, PPM1K, STARD4, DNAAF5, PTPDC1, MIPEP, CERK, MECOM, ACBD3, POLRMT, HCLS1, SLC35H1, ERAL1, DNAJC1, FKBP4, DDX10, PPAN, MMGT1, BBX, HSPA13, LAPTM5, WT1,
PABPC4L, FHOD1, ZCCHC14, KPNA6, PDCD6IP, TCEANC2, MATK, GPATCH4, SLC71A2, SLC38A1, CDC42BPA, RCN1, NR5A2, MTDH, CASP8, LRBA, LRRFIP1, UBE2K, GNA12, CIPC, NT5DC3, SSX4B, TBC1D4, FAT1, GRSF1,
CD80, THAP4, FBXL16, GABRE, FBXW7, FAM47E, TMEM273, GRAMD1A, AKAP11, GMIP, KDELR1, SACM1L, TNRC18, PTGFRN, COPA, TSLIG3A, WSCD2, GSR, NIPSNAP3B, LHX6, SLC25A26, HMBOX1, ASPH, NUP205, FAM241A,
HACL1, IL23A, DNAJB11, PBX2, SMYD3, NOLC1, PYCARD, NEK3, MIF, PPM1E, PRKRA, SGSH, PELI1, PPP1R2P1, AGL, AP1G1, RFX5, KDSR, CBS, C3AR1, ADAM10, HNMT, CCND1, TMED7, COPS2,
PCYT2, NDUFA10, VANGL2, SOS1, LRRC8B, CXCL1, SLC35G4, TM6SF1, KLHL8, LITAF, STX3, CPNE3, FKBP14, GEMIN4, NME7, VASP, TMTC4, PIK3CD, SIGLEC6, SAMSN1, D2HGDH, ALDH6A1, SLCO4A1, GALNT5, CLINT1,
B4GALT2, LPCAT1, NOS1AP, UBA6, PATZ1, NUTM2E, TXNDC12, DDOST, OPLAH, GAB2, UTP14C, KDM5B, SLC39A3, RUNX1, CPZ, ARHGEF6, OGFOD1, ZDHHC9, FAM199X, CALB1, ANKRD28, ACRBP, CD84, RNF213, RNASET2,
IRGQ, TRIM67, CA12, NOP16, CFH, NIBAN2, GORASP2, CHD2, TMEM67, HMGCR, EIF2B2, ULBP1, IL18RAP, AAGAB, NMNAT1, SLC19A2, SSX9P, ARL13B, CNST, ATF5, RPL39L, TSC22D2, GPR137, EIF4G3, MYB,
SCG3, PAK2, POGK, SNAPC1, EHD2, MEX3A, MLF2, CPED1, TCEA3, UTRN, DNAJC10, GLUL, NLN, SUSD1, AAK1, TRAPPC6B, TECR, MAGEA10, CXCL11, HES6, NOTCH1, OSBP, ARHGAP5, SLC7A5, PTGR2,
EHBP1, CTR9, CD3D, DGCR2, IMP4, ARCN1, GRK4, NCOA7, RHOBTB3, EPS15, MT2A, BPNT1, PCGF1, CLDN12, FBXL13, MKRN2, PTPN1, GDPD1, KLF6, FASTKD4, SLC39A10, ST3GAL4, CCND2, GTF3C2, ABCA3,
SEC23B, AHI1, SRP68, ZNF585A, UTP14A, HHEX, ELOVL5, DIRAS1, PLEKHO1, EGR1, IL16, GNAI3, HEATR5A, SMARCAD1, RTN2, CNKSR3, POLR1B, CEP164, NUTM2B, INTS10, VDR, TRIM6, CASP9, LMO4, GEMIN5,
ZBED4, ACTG1, ZNF280C, COG3, PSAT1, SLC10A4, LUC7L3, DDX21, TAGLN2, PLEKHB2, ETV1, TGFB1, PUS7, WDR19, THUMPD3, SALL2, GOLPH3L, YIF1B, AP5B1, FZD4, AKR1C3, CALM1, BTN2A2, GATAD2B, CRCP,
ENPP3, TIMM44, CYP51A1, MORC3, SMAD6, PGD, CMBL, MCFD2, SLC30A5, BTN2A3P, STARD8, PHLPP1, WDR82, SRFBP1, VCP, STT3A, LUZP1, MTHFD2, CFAP161, NAPG, EGFL7, STK39, TPTEP2-CSNK1E, LIMK1, MIDN,
RARS1, FAR1, PRKCA, RPL13, MRPL30, ZNF697, CELF2, SLC20A2, GPR68, MAGEA6, GRAMD4, EPB41L2, POLR1D, METTL9, CPD, TBL2, TOP2B, GSPT1, IL18R1, VIM, KCTD15, IARS1, ZHX1, SPI1, SEMA4B,
FLNA, CTBS, TRIB1, SFXN4, NF1, VAPA, CDC14B, FASN, PAPSS1, LEO1, ARHGEF1, ACSL3, INTS9, SERPINH1, TMBIM6, DAPK1, DIPK1B, MAP7, TMSB4X, MBOAT2, EIF5B, MAGEA9B, WDR3, ITGA5, PKM,
LYPLA1, COLGALT2, NOM1, CPNE1, PABPC4, GALNT1, PPP1R2, CMTM3, NCLN, ACTN4, TCTN2, SLC19A1, TDRD3, RTN3, MS4A3, CTSH, ZNF735, KAZN, SPRY4, PPP2R5C, CFAP251, TRIB3, SLC7A1, SUN2, SLC25A32,
SSX6P, ELOVL7, MAP3K7, SLC39A14, FNDC3A, CDC25B, NOL9, PINX1, IL10RA, SCARB1, FADS3, RNF185, SOCS3, KLC1, PTGER3, CLPTM1L, TIFA, ADSS2, PIM1, GPAT4, KIF3A, VSIG10L, MAGEA3, PIBF1, UBR2,
GOT2, PHETA1, LGALS12, TMEM158, TMED5, B3GALT6, GM2A, CNN2, ENTPD6, CIZ1, TXNRD2, FUT8, FGF2, MACF1, LARP1B, S100A16, SMURF1, HGH1, SYNGR3, UBE2L3, CNTRL, TNFRSF1A, PRRC1, LAS1L, ALDH1A1,
CD53, SPTBN1, DHX32, RILPL1, DNAJC12, VSIG4, DIXDC1, IFT81, EVA1B, OSBPL3, GOT1, OTUD6B, XPR1, IDH1, KDM4A, FAM91A1, ZFP64, MBNL1, UBE2G2, ZNF771, ATP6AP1, ATP6V0A2, UBE2D1, NR1D2, DNAL1,
RHOH, ECE1, KIF2A, ZNHIT6, IKZF4, VARS1, CFAP36, SELPLG, ABCB1, DHPS, R3HDM1, CXCL3, NFIX, NFATC1, NIBAN1, CACNA1I, MCAM, TTC27, DNAJA3, SINHCAF, PTDSS1, RDH10, RCC1L, TMEM250, ARG2,
AACS, F8, KDM4D, COL1A2, TMEM185B, HAPSTR1, URI1, COMT, SPRED1, PLEKHH1, VPS35, MAP4K4, ZC3H12C, TMEM263, CCDC85B, WDR43, SAMD5, SLC35F6, ALDH9A1, NDUFS2, ABCF2-H2BK1, GAD1, TCERG1, NARS2, SELENOI,
CARS1, BLTP2, RAB11A, ITPRID2, YIPF5, KLHL6, MAP3K11, EIF1AX, PPP1R2B, CFLAR, ETV6, TUFM, STRIP2, CITED1, PRKCQ, TGFBR1, RHOBTB1, HSDL1, UBQLN4, NCK2, RUFY3, E2F5, CCSER2, PRELID2, GAL,
OR1I1, SUFU, MPV17L2, ACVR1, MSMO1, APOL2, EIF2AK4, SASH1, RCOR2, TARS2, TRIQK, CYRIA, F2R, MFSD12, MAP7D3, MS4A6E, PABPC1L, SPTSSA, MYO16, GPR107, SLC35G3, ZBTB11, PMP22, EXOG, FKBP7,
CTH, TCEA1, CXCL2, RHEBL1, CYB561, HDAC7, PTPRB, CALR, DDIT4, BRWD1, DENND5A, RHOQ, FYB1, IMMP2L, RRP1B, MAGEA4, ARAP3, BCAT2, MEF2C, TMEM268, GALM, RDH11, HSPBP1, SSX2, BST2,
FAM135A, GFOD1, DNAJB6, ACACA, PMM2, SS18, FLNB, RYBP, ZNF722, TRAPPC13, BOD1, RNPEP, GMFG, PDHX, GPHN, IKBIP, SLC6A6, FOXL2, TP53BP1, ERCC2, EDEM1, EIF3B, LRCH2, NUDT21, FAM234A,
RASGRP4, GFPT1, VCL, PPIB, HEPH, LRRC73, ANXA1, CFAP95, TLK1, IQSEC2, PDLIM5, LZTFL1, MS4A4A, ANKS6, LIPT2, HM13, PTPRS, VMA22, CCNY, ARL4A, CD164, STK36, SOX5, SCD, RAB10,
ARHGAP25, ID3, PRKCB, EML4, DUSP5, CCDC25, CILK1, SPATS2L, GOLGB1, RALB, MS4A4E, PIK3CG, STAT3, SRPRB, MCL1, ETS2, UBE2L5, CDH23, PPP2R1A, RASA3, PIM2, P2RX1, EFTUD2, DYNC1H1, DST,
BLTP3B, SHPK, HSP90AB3P, EMP3, CTSS, QSER1, TXNRD1, TCAIM, MAOA, SLC35F5, MS4A6A, TLCD2, PVR, KLHDC10, SERPINB1, PARN, CATSPERZ, RAP1B, EIF2A, WDR35, FSCN1, ELF1, NUTM2D, TNPO3, SEL1L3,
PACC1, RUVBL1, MAP4, GRAP2, CCT6A, WDR75, SSX3, MAP1B, MSN, PTPRR, GMPPA, HJV, KHK, TMEM129, H3-5, STXBP5, DNAJC3, PRRC2C, PHGDH, NOC3L, TESMIN, CD52, PLK3, PLP2, SOCS2,
FGD6, LCP1, PPARGC1B, TWF2, RIOK2, CTNNBIP1, LAMB3, HMG20B, ZNF506, FBXW8, ASAP2, AMOTL1, CSRP1, SCN9A, ELP3, DAP, INPP1, LDLRAD3, MCRIP2, CTSC, MRPS5, SLC25A36, COG5, DOCK8, STOM,
MRPL38, ATAD1, SUSD3, ACSL1, SLC7A6, GUF1, PLOD1, CEP70, UFM1, ATF6, LRP5, NACC2, EREG, NFKB2, SLC35G6, RNPS1, PYCR1, DCTD, PRKCI, WDR36, TEAD2, MBTPS2, HMGN3, MRPS2, CCDC86,
HELB, CBFB, STING1, SDAD1, ENTPD4, KDM1A, FKBP5, CSNK1E, RIOX2, WDR45, CAP1, FNDC3B, VGLL4, TPD52L1, CAPRIN1, KLF9, PSMD3, LDLRAP1, NCKAP1, CEBPZOS, ATR, KIFC3, MCMBP, AKR1C2, CD37,
LDHA, RCC1, IL20RB, JADE2, ANKRD55, PTGES2, CUL4B, LMAN2L, RIC1, TPMT, ENO3, IMPDH1, ACSL4, ASS1, DDX51, TRPV2, LSM12, B3GNT2, PLEKHA8P1, MAGEA9, SSX2B, POLR1C, ZCCHC7, FAM216A, CHD4,
PPAN-P2RY11, RRP9, CALU, PCSK9, BACH2, PRRG1, IPO8, SDC3, IRF2BP2, MINDY2, P4HB, SH2D1B, PPP1CB, MIMS1, XPNPEP3, NRROS, MIIP, SSX7, MCOLN1, GNA13, UVSSA, VPS51, BOP1, PRSS2, FIG4,
MAK16, AKR1C1, RAB32, CLDN11, RAB11FIP1, PES1, HIP1, ZFC3H1, CFAP69, USP25, NPC1, SMAGP, STC2, AHNAK, SLC35F2, PSMB8, LYSMD2, FAM168B, NFKBIA, RERE, SQLE, RPN1, CEP295NL, OSTF1, ROCK2,
NDC1, MME, GPR150, PNMA8A, TSEN15, ALG3, F2RL3, PREP, SNX29, ST6GAL1, SPATC1L, APBA2, PTP4A2, ZNF486, CHAC1, ME1, NUTM2F, SIX5, POLR3G, FAM171A1, ELAPOR2, RAB31, OAF, DHRS11, SEC24A,
PLAU, TBC1D2B, FEM1A, NR2F2, DAB2, DPY19L3, RHBDD2, SNX17, PNPT1, DICER1, MYDGF, SYNGR1, MRAP2, SLC39A9, MLLT11, PTGR3, ASNS, SRSF1, BDP1, MTREX, MZT1, RCN2, RBM28, ORC2, FABP5,
RBMX, PROS1, ACLY, PDCD11, SURF4, YARS1, TRAM1, SSX5, EBPL, HSPA5, CCAR2, RASGRP2, LYZ, BOD1L2, GYS1, SPTBN2, ZNF679, INHBE, LTN1, THUMPD1, ABHD10, FAM178B, STAT5A, PARG, IPO7,
MAVS, HSPB3, PPARD, BHLHE40, PPHLN1, TRIM25, CLPB, RABEPK, PPP1R18, IPO4, UGDH, MOGS, TTC7B, NLE1, TESPA1, TFPI, RAD18, PHLDB3, LONRF1, EDC3, MACROD1, LCP2, VAV1, COL6A5, NMU,
SH3BGRL3, VEPH1, CHCHD6, PSME4, COQ8B, EIF4G1, GALE, PRR3, MFSD6, TBC1D14, SAE1, KDM4E, PIP4P2, MIA3, PHACTR2, RNF24, DHCR24, RUNX2, MRPL19, SERP1, SLC25A33, SETDB2, CERCAM, TFB2M, HECW2,
TMSB10, PHLDA2, SLC35D4, HERPUD1, ETV5, SMIM3, B3GNT5, NDUFAF2, ACSM2A, ZNF277, ZNF217, PDCD2L, UBA1, PLXNA1, HSP90AB1, MTCP1, STAR, GMPR, FAM47E-STBD1, ITGB1, CMPK1, DEF6, RAP1BL, ASPNAT, VMA21,
CCNB1IP1, RRBP1, SPRED2, CCDC148, PDZD8, RHOG, COTL1, NOS3, NDFIP1, DNAJC21, STYX, IFITM3, SH2B3, GATA2, ATF2, LIMA1, ATP2A3, AP1AR, HINT3, PIWIL4, TNFRSF10C, PGK1, SH3TC1, ALDOC, LYN,
HEATR3, GRIK1, NES, CASS4, RCOR1, CSTPP1, RIT1, PKP2, CCDC112, CAB39L, ACTR1B, ASB13, DPH5, MAGEA8, NCKAP1L, PTPN18, ALDH1L2, KIF21A, ABHD2, TNFRSF8, PER3, NMD3, ARHGAP6, BFAR, HSD17B12,
NNMT, OPA1, ANAPC7, BCAT1, SZRD1, FADS1, PTPRC, BCL6, WIPF1, DHCR7, ANKRD37, UBA5, IFT38, KIF5B, EXOC6, DHDDS, TMEM154, B3GAT3, PLEKHA8, PRSS8, CARD11, B9D1, LRRC8C, YIPF2, SMIM30,
SGPL1, MUC1, CAMSAP2, GOLM2, QPRT, NEXN, CLCN6, PDIA4, AMFR, SORT1, HK2, XXYLT1, P4HA1, IFNGR1, DLAT, ANTXR2, MESP1, PRG2, EPHX2, FNBP1, STT3B, EIF2S1, AARS1, ECSIT, RCSD1,
BBS12, PREX1, NPM3, MTIF2, SH3BP2, AKR1C4, RAVER2, MILR1, FAM124B, VPS36, CARD14, TRIP6, AP1S1, TPM4, ARF3, DNAJC11, HYCC1, TPP2, ABCD3, DUSP10, ZNF580, ID1, PTBP3, GALK2, SETD3,
MBTPS1, GPI, SLC8B1, SERGEF, RAC2, GRK3, NUTM2G, KCTD5, SSX4, GANAB, INTS6, SCARB2, GRK6, PANK1, SLC39A7, ADPGK, XPO5, MTM1, RNF182, MLEC, DUSP3, CDC50A, ANKRD16, PHF6, ATM,
SCP2, ARHGAP22, VAMP4, TULP4, ANK3, BRI3BP, SACS, CAPG, KCNQ5, PTP4A1, PRMT5, COQ3, FABP5P3, CLOCK, CLUH, HOMER3, VPS37B, SERPINB9, HPS5, INHBC, IBTK, ICAM1, FOXK2, ENTR1, BBS1,
MPZL1, KLHL28, TGIF1, ARL1, SNX10, AJUBA, FBXO41, NFXL1, TNFRSF21, NAV1, BCKDHA, CIB4, PNKD, TUBE1, RAB27B, RBBP9, HEATR1, IRAG2, DOCK11, CHD1, CNOT6L, ISL2, ETV4, POLR1F, ZNF282,
PDP2, UTP15, ALKBH8, SCAMP1, INPP5J, ULBP2, AIMP1, USP16, GALNT2, OR2B11, ENTHD1, RIPK2, ALDH1A2, VEGFA, GPR85, TANGO6, AIG1, RNF157, PYGB, DESI2, NINJ1, RUVBL2, CRELD2

Gene set: PMC8492784-41419 2021 4209 MOESM3 ESM.xlsx-Diff Data VIvs V Down-Annotation
Study: PMC8492784
